# Bclaf1 (BCL2-associated transcription factor 1)

Organism: Mus musculus
Source: RegNetwork

Targets (6):
Cdk9, Dmrt2, Foxp3, Jarid2, Sirt1, Socs1
